Organism: Homo sapiens
Source: ChEA3 tissue library, lymphatic
Content: genes co-expressed with the factor in samples of this tissue

Co-expressed genes (300):
LRCH2, ZNF521, TEK, KLHL4, SHE, NXN, KCTD12, NDRG4, LYPD6, EPHB4, TFPI, LDB2, ST6GALNAC3, TLL1, PPFIBP1, FLRT2, CTDSPL, SH3BGRL2, TSPAN12, MYH10, MRC1, TNFRSF11A, NFIB, RPS6KA2, FLT4,
ALDH1A1, TXNDC5, LRP5, IL6ST, WWTR1, GNG12, PTPRE, MMRN1, SEMA3A, PLSCR4, GNS, GJA1, TAL1, GIMAP8, NID1, CNTNAP3B, PARD6G, KCNIP1, APP, CDH13, COL4A1, GALNT18, GCOM1, MYZAP, PIEZO2,
KBTBD11, DOCK9, ARHGAP29, HOXD9, BMX, TIE1, CYP2AC1P, VWF, FGD5, TFF3, FZD9, EFNB2, MPDZ, KLHL3, LAMA4, PCDHGB7, PKHD1L1, NRP2, NALCN, THSD1, YES1, ACVRL1, PTGFRN, CNTNAP3, HOXD10,
DLL4, PGAP4, TIPE3, CNN3, AFAP1L1, SMAD9, ARRB1, FAM171B, ELAPOR2, FZD4, ARMCX1, COLEC12, GJA4, ERG, SPTBN1, GNG11, UNGP3, STOX2, CARD6, FAT4, JCAD, COL4A2, MOV10L1, BACE2, RNF152,
NRARP, TSPAN9, FZD6, RP11-419L20.2, MID1, NECTIN3, CARD10, MID2, FKBP9, ANGPT2, BMP6, LAMB2, EFEMP1, PECAM1, RHOJ, TSPAN5, CCDC149, NOX4, CDH5, SULT1C4, WFS1, DNAJB4, NOVA2, NRG3, ECSCR,
GNAT3, P4HA3, PDIA5, LEPR, ID1, MYCT1, HCRTR1, LRP6, EFNA5, TJP1, TBC1D8, WASF3, STON2, CADPS2, TM4SF1, HEY1, DPY19L1, FABP5, CTNND1, UACA, PRXL2A, PTPN14, SEPTIN10, NYAP1, KIF1C,
BCL6B, CRIM1, NUDT4, ART4, ITGB3, RUNX1T1, PHACTR2, C1orf115, RBM17P2, TM4SF18, LAYN, RBMS2, ITGA6, RP11-162P23.2, PALD1, KANK3, CLEC14A, RP11-382A20.3, PRRG1, RNF148, KIF26A, EXOC6, THSD7A, MAGI1, CGNL1,
RPL12P24, TBX1, PCDHGA9, CPNE2, FBXL7, SPNS2, PLA2R1, DIPK2B, RP11-299L17.1, ANO2, CRK, RP11-1060J15.5, RELN, GIPC2, RP11-21G15.1, CTNNA1, RASSF10, MFAP3L, ID3, KALRN, ATF6, MYLK2, CAVIN2, RGS3, RP11-179D22.1,
TMOD2, THBS1, TGFBR2, JAG1, TRPC6, PDE8A, CAV2, NHSL2, FBXO39, RP11-322E11.6, PLS3, RHOBTB1, ZFYVE9, SCNN1B, PURG, TEAD2, GPRC5B, SPHK1, SGIP1, EMCN, SOCS6, LRRC1, LIMS1, RNF133, RP11-748H22.1,
NALF1, CRISP2, PTCHD4, TMX2P1, SLC5A4, USP13, GCNT2P1, AC009336.19, B3GLCT, GJC2, SLC30A3, GNA14, WWC2, ACE, ZNF697, RP11-426K3.1, CABLES1, ARAP3, HSD3BP5, A4GALT, NHSL1, SNRPBP1, C2CD4C, NCKAP1, SCARF1,
GJD3, BMPR2, SH3TC2, KDR, ANKRD50, ZFPM2, TMEM255B, PAM, SCN5A, REEP1, MEGF6, RP11-43P8.2, CYP26C1, BTBD3, QKI, ARHGAP21, PREX2, SH3D19, UBR3, RP11-861L17.2, LYVE1, TMEFF1, CCDC71L, S100A16, PGM5,
PTK2, AFDN, CDKN1C, THEM6, PDGFD, STARD8, YY1P1, ARHGEF12, BLZF2P, RAPGEF2, IPO11, CTNNB1, ATP5PDP3, PCDHGB4, SOX18, CRTAC1, SEC23A, RIN2, PDE2A, CPD, PTPRK, ANXA2, ZSWIM5, FAM174B, ITGA2

Transcription factor: PROX1 (prospero homeobox 1)
